GO term: muscle structure development
Species: Xenopus laevis
Database: Gene Ontology annotations
Description: The progression of a muscle structure over time, from its formation to its mature state. Muscle structures are contractile cells, tissues or organs that are found in multicellular organisms.
Identifier: GO:0061061
Parent terms: is a animal gross anatomical part developmental process
Child terms with annotated genes: muscle organ development (26); muscle cell differentiation (15); myoblast differentiation (5)
Aspect: biological process
Evidence codes: IEA electronic annotation; IMP mutant phenotype

Genes annotated directly (2):
- fxr1.S (FMR1 autosomal homolog 1 S homeolog): acts upstream of or within, IMP PMID:32328638; IEA
- fxr1.L (FMR1 autosomal homolog 1 L homeolog): acts upstream of or within, IMP PMID:32328638; IEA

Further genes annotated to more specific terms (38):
trim72.L, nog.L, fmr1.L, srf.L, id2.L, klhl40.S, itgb1.S, wnt5b.S, adprhl1.S, sgcb.L, itgb1.L, nrg1.L, myf5.L, lmod3.S, myf6.L, lbx1.L, lmod3.L, myod1.L, fmr1.S, plekhm3.L, lhx1.L, actn1.L, myog.S, tcf21.L, fkbp1a.L,
myf5.S, adprhl1.L, mespa.L, myf6.S, myocd.L, klhl40.L, myod1.S, sgcb.S, actn1.S, fhl1.S, myog.L, myocd.S, srf.S
